Human betaherpesvirus 7 envelope protein UL78 (gene: U51)
Homo sapiens, Enrichr library Virus-Host PPI P-HIPSTer 2020

Set type: human proteins that interact, or are predicted to interact, with a virus or viral protein
Resource: http://phipster.org/

Genes (25):
- YWHAH (tyrosine 3-monooxygenase/tryptophan 5-monooxygenase activation protein eta)
- RBL1 (RB transcriptional corepressor like 1)
- BAG3 (BAG cochaperone 3)
- APP (amyloid beta precursor protein)
- VARS1 (valyl-tRNA synthetase 1)
- SFN (stratifin)
- YWHAQ (tyrosine 3-monooxygenase/tryptophan 5-monooxygenase activation protein theta)
- BRCA1 (BRCA1 DNA repair associated)
- ATM (ATM serine/threonine kinase)
- CTNNB1 (catenin beta 1)
- GRB2 (growth factor receptor bound protein 2)
- ARHGEF4 (Rho guanine nucleotide exchange factor 4)
- STAT1 (signal transducer and activator of transcription 1)
- YWHAZ (tyrosine 3-monooxygenase/tryptophan 5-monooxygenase activation protein zeta)
- HSPA4 (heat shock protein family A (Hsp70) member 4)
- YWHAG (tyrosine 3-monooxygenase/tryptophan 5-monooxygenase activation protein gamma)
- SRC (SRC proto-oncogene, non-receptor tyrosine kinase)
- RB1 (RB transcriptional corepressor 1)
- STAT3 (signal transducer and activator of transcription 3)
- UBC (ubiquitin C)
- ESR1 (estrogen receptor 1)
- EP300 (EP300 lysine acetyltransferase)
- YWHAB (tyrosine 3-monooxygenase/tryptophan 5-monooxygenase activation protein beta)
- YWHAE (tyrosine 3-monooxygenase/tryptophan 5-monooxygenase activation protein epsilon)
- RBL2 (RB transcriptional corepressor like 2)
